# protein localization to site of double-strand break

Organism: Homo sapiens
Source: Gene Ontology annotations
Aspect: biological process
Evidence codes: IBA biological aspect of ancestor; IDA direct assay; IEA electronic annotation; IMP mutant phenotype

Any process in which a protein is transported to, or maintained at, a region of a chromosome at which a DNA double-strand break has occurred.

Genes annotated directly (16):
- SLF1 (SMC5/6 complex localization factor 1): involved in, IDA PMID:25931565; IBA
- SLF2 (SMC5/6 complex localization factor 2): involved in, IDA PMID:25931565; IBA
- TOPBP1 (DNA topoisomerase II binding protein 1): involved in, IDA PMID:26811421; IDA PMID:37674080; IDA (part of double-strand break repair via alternative nonhomologous end joining) PMID:37674080
- PARP3 (poly(ADP-ribose) polymerase family member 3): acts upstream of or within, IMP PMID:21211721
- RHNO1 (RAD9-HUS1-RAD1 interacting nuclear orphan 1): involved in, IDA (has input POLQ) PMID:37440612
- HTATSF1 (HIV-1 Tat specific factor 1): involved in, IDA PMID:35597237; IBA
- NBN (nibrin): involved in, IDA PMID:18411307; IDA PMID:18583988; IDA PMID:24534091; IDA (part of DNA strand resection involved in replication fork processing) PMID:27814491; 1 more
- CYREN (cell cycle regulator of NHEJ): involved in, IEA
- RAD17 (RAD17 checkpoint clamp loader component): involved in, IDA PMID:24534091
- RPA1 (replication protein A1): involved in, IDA PMID:35597237
- TP53BP1 (tumor protein p53 binding protein 1): involved in, IDA PMID:37696958
- XRCC4 (X-ray repair cross complementing 4): involved in, IDA PMID:31548606
- MDC1 (mediator of DNA damage checkpoint 1): involved in, IDA PMID:16377563; IDA PMID:18006705; IDA PMID:18411307; IDA PMID:18582474; 4 more
- IFFO1 (intermediate filament family orphan 1): involved in, IMP PMID:31548606
- SIRT6 (sirtuin 6): involved in, IDA (part of double-strand break repair) PMID:27568560
- H2AX (H2A.X variant histone): involved in, IDA PMID:12419185; IDA PMID:30952868

Identifier: GO:1990166
Synonyms: protein localisation to site of double-strand break; protein localization to double-strand break site; protein localization to site of DSB
Parent terms: is a protein localization to chromosome
